# HMG box domain binding

Organism: Homo sapiens
Source: miEAA, miRPathDB GO Molecular function mature

microRNAs (13):
- hsa-miR-223-3p
- hsa-miR-200b-3p
- hsa-miR-429
- hsa-miR-6722-3p
- hsa-miR-1909-3p
- hsa-miR-139-5p
- hsa-miR-200c-3p
- hsa-miR-27a-3p
- hsa-miR-3140-5p
- hsa-miR-31-3p
- hsa-miR-655-3p
- hsa-miR-203a-3p
- hsa-miR-99b-5p
